Organism: Xenopus tropicalis
Source: Gene Ontology annotations
Aspect: biological process
Evidence codes: IBA biological aspect of ancestor; ISS sequence or structural similarity

Genes annotated directly (4):
- ada (adenosine deaminase): acts upstream of or within, ISS | involved in, IBA
- ada.2 (adenosine deaminase, gene 2): involved in, IBA
- ada2 (adenosine deaminase 2): involved in, IBA
- mapda (N6-Methyl-AMP deaminase): involved in, IBA

GO term: inosine biosynthetic process
The chemical reactions and pathways resulting in the formation of inosine, hypoxanthine riboside, a nucleoside found free but not in combination in nucleic acids except in the anticodons of some tRNAs.
Identifier: GO:0046103
Synonyms: inosine anabolism; inosine biosynthesis; inosine formation; inosine synthesis
Parent terms: is a inosine metabolic process; is a purine ribonucleoside biosynthetic process
